# Congenital generalized lipodystrophy type 1

Organism: Homo sapiens
Source: Enrichr library Rare Diseases GeneRIF ARCHS4 Predictions
Set type: genes associated with a disease
Resource: https://www.ncbi.nlm.nih.gov/gene/about-generif

Genes (200):
ABLIM3, ACACB, ACO1, ACOT2, ACSL1, ACSS2, ADAM15, ADCY4, ADCY6, ADH1B, ADIPOQ, ADIRF, ADRA2A, AGPAT2, AIFM2, AKR1C2, AL513122.2, ALDH2, ANGPTL2, ANO6, ANXA5, AOC3, AQP1, AQP7, ASPH,
BOK, BTBD6, BTNL9, C14orf180, C1QTNF1, C1S, CAPN2, CAV1, CAV2, CAVIN1, CAVIN3, CCL14, CD151, CD248, CD300LG, CD36, CD81, CDKN2C, CEBPA, CES1, CFD, CHRDL1, CIDEA, CIDEC, CLEC3B,
CLMP, COL15A1, COL6A1, COPZ2, CRIM1, CRTAP, CTIF, CYB5R3, CYBRD1, CYGB, DDR2, DEFB132, DGAT2, DPT, ECHDC3, ECM2, EFEMP2, EGFL6, EHD2, EMP1, EPAS1, EPHX1, EPS8, FABP4, FAH,
FBLN2, FHL1, FMO2, FMOD, FP325317.1, FSTL3, FZD4, G0S2, GAS6, GGT5, GHR, GNG12, GPAM, GPD1, GPIHBP1, GPX4, GSN, GYG2, HRCT1, HSPA12B, HSPB6, HTRA1, IGFBP6, IGFBP7, INF2,
IRX6, ITGA7, ITIH5, KANK2, KCNIP2, LAMA4, LAMB2, LEP, LGALS1, LGALS12, LGALS3BP, LIMS2, LIPE, LPL, LRP1, LRRC32, MAOA, MCAM, ME1, MEOX1, MGLL, MRAP, MRAS, MXRA8, MYL9,
MYO1C, NAGLU, NHERF2, NIBAN2, NPR1, NT5E, NUCB1, PALM2AKAP2, PALMD, PARVA, PC, PCOLCE2, PDGFRB, PHLDA3, PHLDB1, PLAAT5, PLAC9, PLIN1, PLIN4, PNPLA2, PPARG, PPP1R1A, PXDC1, PYGL, RAMP3,
RAPGEF3, RARRES2, RBP7, RDH5, RETSAT, RHOC, RNH1, RP5-1052I5.2, RRAS, S100A16, SAA1, SCARA5, SCD, SEMA3G, SERPINF1, SIK2, SLC19A3, SLC7A10, SLIT3, SNCG, SOD3, SORBS1, SORBS3, SPARC, SRPX,
SRPX2, ST6GALNAC6, STBD1, STOM, TGFBR2, THRSP, TIMP2, TIMP4, TINAGL1, TMBIM1, TMEM37, TNMD, TNS1, TNS2, TNXB, TRARG1, TSKU, TSPAN15, TSPAN4, TSPO, TUBB6, VEGFB, VWF, WNT11, ZCCHC24
